# transcription coregulator activity

Organism: Saccharomyces cerevisiae S288C
Source: Gene Ontology annotations
Aspect: molecular function
Evidence codes: IBA biological aspect of ancestor; IDA direct assay; IEA electronic annotation; IGI genetic interaction; IMP mutant phenotype; IPI physical interaction; NAS non-traceable author statement

A transcription regulator activity that modulates the transcription of specific gene sets via binding to a DNA-binding transcription factor at a specific genomic locus, either on its own or as part of a complex. Coregulators often act by altering chromatin structure and modifications. For example, one class of transcription coregulators modifies chromatin structure through covalent modification of histones. A second class remodels the conformation of chromatin in an ATP-dependent fashion. A third class modulates interactions of DNA-bound DNA-binding transcription factors with other transcription coregulators.

Genes annotated directly (13):
- ARG81 (Arg81p): enables, IDA PMID:10688655
- CTR9 (Ctr9p): enables, IPI with SPT5 (has input SPT5) PMID:11927560
- ESA1 (NuA4 histone acetyltransferase complex catalytic subunit ESA1): enables, IDA PMID:31699900; IBA
- FKH2 (forkhead family transcription factor FKH2): enables, IDA PMID:10959837; IDA PMID:15509804; IMP PMID:15509804
- GCN5 (histone acetyltransferase GCN5): enables, IDA PMID:31699900
- GCR2 (Gcr2p): enables, IGI with GCR1 PMID:11333224
- HFI1 (Hfi1p): enables, IMP PMID:9154821
- LEO1 (Paf1-complex subunit LEO1): enables, IPI with SPT5 (has input SPT5) PMID:11927560; IBA
- SIP3 (Sip3p): enables, IDA PMID:8127709
- SPT20 (Spt20p): enables, IMP PMID:8649430; IEA; IBA
- SPT3 (transcriptional regulator SPT3): enables, IDA PMID:11485989; IMP PMID:9858534; IBA
- SPT8 (SAGA complex subunit SPT8): enables, IMP PMID:9858534
- TOA1 (transcription initiation factor IIA large subunit): enables, IDA PMID:10567590; IGI with SPT15 PMID:10567590; IBA

Genes annotated directly: enables, IBA (6):
- MFG1 (Mfg1p)
- SFH1 (Sfh1p)
- SRL3 (DNA-binding protein SRL3)
- SAS3 (histone acetyltransferase)
- SRB7 (Srb7p)
- WHI5 (transcriptional repressor WHI5)

Genes annotated directly: enables, IEA (15):
CSE2, GAL11, MED1, MED11, MED6, MED7, NUT1, NUT2, PGD1, ROX3, SOH1, SRB2, SRB6, SRB8, SSN2

Genes annotated directly: enables, IEA; IBA (7):
MED8 IFH1 SRB5 SRB4 RGR1 CRF1 MED4

Complexes and other annotated entities (2):
- RPD3S histone deacetylase complex: enables, NAS PMID:9512514
- RPD3L histone deacetylase complex: enables, NAS PMID:22177115

Further genes annotated to more specific terms (50):
ADA2, ADR1, BUR6, CYC8, DAL81, DIG1, DIG2, DST1, FUN19, HAP4, HIR1, HIR2, HIR3, HMLALPHA1, HMRA1, HST1, IMP21, KAR4, MATALPHA1, MED2, MET4, NCB2, NDD1, NGG1, NRS1,
OPI1, ROX1, RPD3, SAP30, SGF11, SIF2, SIN3, SIN4, SIR2, SKO1, STB1, SUA7, SUB1, SUS1, SWC4, SWI6, TAF6, TAF9, TUP1, UME1, URE2, WTM1, WTM2, YOR338W, ZUO1

Identifier: GO:0003712
Synonyms: transcription cofactor activity; transcription coreceptor activity; transcriptional co-regulator
Parent terms: is a transcription regulator activity
Child terms with annotated genes: transcription coactivator activity (49); transcription corepressor activity (28)
